# methyl 3-hydroxyimino-11-oxoolean-12-en-28-oate

Organism: Homo sapiens
Source: Harmonizome dataset CTD Gene-Chemical Interactions
Set type: chemical
Association: gene-chemical associations by manual literature curation
Measurement: association by literature curation

Genes (11):
PARP1, RELA, CASP8, BCL2, MAPK8, BAX, BECN1, CASP3, MAPK14, MAPK9, TP53

Link: http://ctdbase.org/detail.go?type=chem&acc=C587228
